Synthesis of CL
Rattus norvegicus, Reactome, Enrichment Map gene sets

Identifier: R-RNO-1483076.1
Note: members projected from human orthologs

Genes (1):
Crls1
